Relations of Homo sapiens PDPR in MSigDB transcription factor motif sets, through Pathway Commons

PDPR has its expression controlled by E4F1; FOXO4; MYC; PAX3; SP1.